Transcription factor: XRCC6 (X-ray repair cross complementing 6)
Species: Homo sapiens
Database: TFLink, small-scale evidence

Targets (2):
- CD40 (CD40 molecule): inferred by curator [TRRUST]; PMID 17031478, 29087512
- ERBB2 (erb-b2 receptor tyrosine kinase 2): inferred by curator [TRRUST]; PMID 22899247, 29087512
